fluoride transmembrane transporter activity
Aspergillus nidulans FGSC A4, Gene Ontology annotations

Enables the transfer of fluoride from one side of a membrane to the other.

Identifier: GO:1903425
Parent terms: is a monoatomic anion transmembrane transporter activity
Aspect: molecular function
Evidence codes: IBA biological aspect of ancestor; IEA electronic annotation

Genes annotated directly (1):
- ANIA_02132 (FluC/FEX family fluoride channel): enables, IBA; IEA
